ankyloblepharon filiforme adnatum-cleft palate syndrome
Homo sapiens, GenCC gene-disease validity submissions

Identifier: MONDO:0007123

Genes (1):
- TP63 (tumor protein p63): supportive (autosomal dominant, Orphanet) PMID:32953416
